TL(WBbt:0004946)
Caenorhabditis elegans, WormEnrichr library Anatomic Associations WormBase 2018

Set type: genes associated with an anatomical structure

Genes (15):
- pax-3 (Paired box protein 3 homolog)
- psa-3 (Transcriptional coregulator psa-3)
- cdh-3 (Cadherin-3)
- lin-17 (Frizzled-4)
- pak-1 (Serine/threonine-protein kinase pak-1)
- tcl-2 (T-cell defective protein 2)
- ceh-20 (Homeobox protein ceh-20)
- nhr-168 (Nuclear Hormone Receptor family)
- tlp-1 (Zinc finger protein tlp-1)
- egl-18 (Putative transcription factor egl-18)
- dpy-22 (Mediator of RNA polymerase II transcription subunit 12)
- let-19 (Mediator of RNA polymerase II transcription subunit 13)
- ceh-16 (Homeobox protein engrailed-like ceh-16)
- peb-1 (FLYWCH-type zinc finger-containing protein peb-1)
- cye-1 (G1/S-specific cyclin-E)
